Organism: Homo sapiens
Source: ChEA3 tissue library, ovary
Content: genes co-expressed with the factor in samples of this tissue

Co-expressed genes (300):
BCO2, FSAF1, TNPO1P3, IGBP1P5, RP11-357K9.2, RP11-96L14.7, GJD4, IGBP1P3, UTY, AC112198.1, NOC2LP2, CTD-2057J6.2, RAC1P6, CNOT7P2, KRT18P57, RP11-206P5.1, OR10AB1P, DSTNP4, LILRB5, RPL23AP93, RP11-635O16.1, DUX4L51, ALOX12P1, RP5-828K20.1, RHOT1P1,
ENO1P3, NAT8B, AC009274.6, TRIM7, RP11-261C10.8, ACE3P, RBM22P1, AC005255.6, TTC23, RP11-277I20.3, DEFA10P, SUGT1P2, EIF4A1P8, MRPL48P1, FOXR2, ENO1P2, SLC6A3, OR7E101P, GAPDHP75, CFL1P2, COL6A4P2, RFT1, VN1R1, CTB-167G5.6, ZNF835,
CCDC116, TERB1, OR51G2, RP11-611L7.2, SPATA7, RP11-497H16.5, MSNP1, HNRNPA1P68, RPL23AP32, NYX, FSCB, SERF1A, KIF4B, PALM2AKAP2, FAM90A27P, CUZD1, FRMPD1, MRLN, RPL23AP34, GJD2, UBXN1, PLEKHD1, RP11-700P18.1, MTCO1P25, HMGB1P27,
SNRPD1, PRAMEF2, TARS3, TMEM78, TUBB8P7, NODAL, TMEM253, NFE2, NPAP1P2, RCC2P7, CA14, ZNF544, CWH43, HMGB3P8, CT45A11P, NCR3, RP11-227D13.2, FDPSP8, SPATA3, MTND5P11, AC074141.1, TNPO1P2, H3P16, RP11-578O24.2, ZNF676,
RP4-775C13.1, KRT8P12, ITK, PKMP2, EIF4A1P9, AC009060.2, CENPIP1, PGBD3, AC024560.3, MAN1C1, ABCB10P1, MFAP1, VMAC, RP1-164F3.8, KDSR, RP11-169L17.3, TAS2R43, OSTCP1, MNS1, RP11-234A1.1, SLC47A2, AGBL2, RPS20P33, CCDC170, NIM1K,
PSAPL1, CTC-539A10.7, OR2AT4, NDUFA5P11, ZP4, PCBD2, DUSP28, GHDC, BPIFA3, AC011242.5, FDPSP5, HSH2D, RP11-20L24.1, TSPO2, PABPC1P11, QRSL1P3, RPS2P52, CLIC4P1, RP11-844P9.2, ZNF174, KYAT3, CLEC7A, SAYSD1, ESRRAP2, TRIM5,
PPP1R14BP2, RNF39, RP1-140J1.4, SYN3, FDPSP1, LINC03042, MAPK8, POFUT3, GRAMD4P7, RALGPS1, MYOCD, KLHL2, AC013410.1, RP11-354K4.1, POMZP3, DGAT2, RP11-175P13.3, RP11-793H13.10, VPS33A, NR3C2, APOBEC3D, SOCS7, ZNF385C, CATIP, CALHM5,
TAS2R3, AC111200.2, SEC14L6, MSANTD2, AP1S3, RP1-232L22__B.1, DHRS1, CNTNAP3P1, GPR137C, IL17RD, HCG27, RP11-458D21.5, TRIM6, FBXL22, FAR2P2, ZCCHC8, FOXD2, TMPRSS11BNL, LYPD5, PRR23C, CEP57L1, MTCO1P55, DYNC2LI1, SLITRK5, KIR2DL1,
SLC25A45, ZNF711, GABRA2, HEMK1, RP11-454F8.2, LARP7, L3MBTL4, SPARCL1, CTD-2262B20.1, DYNAP, LETM2, LL0XNC01-116E7.1, CTSW, KRT8P1, ACSBG1, FAM47E, PLA2G6, SLC4A1, RP11-757F18.3, RPP14, PEX5L, TMEM169, RP11-38O23.4, DLL4, PTPN6,
GGCX, RNF138P1, CT45A2, COLQ, RP11-567O18.1, SCN2B, LMX1A, ZNF773, CTD-3148I10.9, FNBP4, CIMIP5, LILRA2, BNIP3P41, CDC73, ZNF70, LRRC74BNL, FES, FBXW12, FBXW10, CIMAP1D, CGN, CFLAR, ALG14, ACKR1, ABR,
NUP35, IFNG, DAQB-331I12.15, IDO2, ARHGAP6, MSS51, FHIT, AF111168.1, CCDC74BP1, REPS2, ZNF532, ALG9, CACNG8, PHKB, MTND4P16, FAM216A, PCDHB1, ZNF549, MIXL1, PRR19, RAD51D, PRPF39, ANKDD1A, ZNF683, ZCCHC18,
FAM9C, LGI4, KCNG4, GMPS, RP11-44M6.3, ZSCAN12, AC069063.2, EGFLAM, ZNF669, PPM1M, EEF1A1P14, CFAP97D1, RP11-562A8.1, RP11-492I2.1, CICP27, RNF220, ZNF385D, CD3D, RP11-530N7.2, ZNF235, EIF3EP2, RPSAP69, SLC25A5P3, DNAJC5B, TAS2R30

Transcription factor: TBX6 (T-box transcription factor 6)
